Primary T cells from cord blood (part 1 of 2)
Homo sapiens, Harmonizome dataset Roadmap Epigenomics Cell and Tissue DNA Methylation Profiles

Set type: cell type or tissue
Association: gene-cell type or tissue associations by differential methylation of gene across cell types and tissues
Measurement: DNA methylation by bisulfite sequencing, MeDIP-seq, or MRE-seq

High dna methylation (2339):
PCNX1, HIRA, ZNF655, SLC38A2, KLC2, GFER, HSD17B1, TCP11X2, NRM, GLRX3, TM7SF2, MRPL40, NDFIP2, TBPL1, MAGEA11, TAF9, RAD1, LOC400558, SSX2, NXF2, RP9, DBI, MAST3, C2orf76, MYO1D,
ZBED8L, SENP2, NME3, PDLIM5, CXXC1, UQCRFS1, H2AC6, PNPT1, ADGRE1, XPNPEP2, CIMIP5, LOC389332, NDUFS1, STXBP5, LOC100507634, TMEM41A, RNMT, DDX17, DTD1, KDM4C, SSX2B, SCAND2P, PHF19, CEP85L, BRIX1,
ZNF639, PEG10, CISD2, TASOR, HEATR6, AJUBA, RAB11FIP2, SERTM1, KLC1, ALMS1, GNB2, SPRY1, RRAGD, ERVMER34-1, DUSP1, COPG2, TSGA13, GPX4, STIMATE-MUSTN1, STIMATE, FOXO3, C18ORF21, DUSP3, AKAP5, NBPF10,
TNFRSF10B, ZBTB25, VDAC2, CEBPB, SESN1, SARM1, MTNAP1, CHKB, ALDH3A1, TRAPPC9, FUZ, GLT8D1, PELI1, SLC2A13, POP7, TNS2, CDK6, IGSF11, C1orf105, ZNF581, HLTF-AS1, HLTF, SLC39A1, OSCP1, BRD10,
ZNF600, SEMA5A, RSBN1, HMGN2, SIVA1, DDAH1, MICAL1, KCNN4, NUDT8, TMEM17, ZNF398, RAB18, TPBG, CHCHD4, MAP1A, TP53INP1, RARRES1, ARF6, MIRLET7I, STRIP1, MIR31HG, DECR1, INTS8, C1orf50, P3H1,
CLIC6, CYB5R2, TMEM33, HIF1A, MED7, FIG4, ZNF580, PSD4, CNR2, C6orf15, HHIPL1, EEA1, ZSWIM6, DUSP5P1, MBNL1, MBNL1-AS1, CIITA, NR1D1, STUB1, SUZ12, SNHG4, ZNF114, BMS1, KCNIP3, EDEM2,
ISY1-RAB43, C1orf21, DDX54, CMTM7, SLC35D2, LINC00475, SAP130, MARCKSL1, STT3B, TNFRSF19, CEMIP2, GDPD1, NKX3-1, WWTR1, SNCB, RPL28, RNF187, VPS37A, RNF24, CHLSN, NFIX, LRRN1, ZNF738, MFSD11, MICA,
ATIC, SLC26A6, KMT5A, DAB2IP, TSC22D1, RAB2A, BATF2, SORBS3, MTHFR, NFIA, MRPL41, RFX2, ZNF721, ABCA11P, SLC30A3, TMEM132D, ZNF575, AKR7A3, KIF11, ACD, STAC3, ZNF547, HOXD1, IFI30, CROCC,
TRAPPC2B, CFAP144P1, EXOC3L2, ZBTB8A, GCOM1, MYZAP, CCDC34, ANKLE1, TNFAIP1, ZNF219, MPDU1, TMEM79, SMURF2, FDX1, MADCAM1, SSR1, COPZ2, SIGLEC15, CAPN7, MIR3134, ZNF407, EHBP1, PIK3C2B, ADI1, IFT20,
NTN1, JMJD8, FAT1, DGAT1, ZBTB38, LYN, SGTB, OTUB1, CST3, ADCY5, ASB16, ENTREP1, NBPF9, SAMTOR, REX1BD, NFE2L2, CRPPA, SRP72, DNAJC25-GNG10, GNG10, SRSF4, ABHD14B, SLC26A2, NSUN4, CDV3,
MGC16275, TRIM72, DOC2B, SLC35B2, AKAP19, ATP8B2, GATAD1, ABTB1, TENM1, PPP1R1A, AXDND1, HTATIP2, SPAG4, PTDSS1, LENG9, SCAF4, JUNB, NXNL1, FBXO11, ARHGEF25, A3GALT2, FOXO3B, EOMES, MOSPD3, USHBP1,
DNAH8, SOX15, SLC29A1, SLC25A32, DCAF13, METTL8, DCAF17, TMEM72-AS1, KCNV1, LOC100507557, PRAG1, FBXW4P1, CACNB3, HMGCL, CRB3, ATG16L2, RFPL2, DST, MIR22HG, CKMT2, CTXN1, PRTN3, HECA, VTI1B, GNAQ,
USP2, ARTN, RCCD1, NUTM2A-AS1, AFDN-DT, GPS2, SEC61A1, LINC01547, TMUB1, RASA2, MTRF1L, GHDC, PAEP, ARHGAP25, LINC00092, CIB1, CPLANE1, GRSF1, SAMD11, TCHP, TMEM123, ANGPTL6, RPS24, FBXO9, HELZ,
TRIP6, EIF3J, RANBP9, MALL, MAP7D2, MACO1, NPHS1, UBE2C, TSKS, LOC388553, TMEM200B, KCNJ5, DERL1, LINC00636, HS3ST4, AVL9, DLG1, TANGO6, USP47, ZFX, NAGPA-AS1, LINC00612, SMAGP, MTMR9LP, HMGCLL1,
PGD, AAAS, SHE, ZNF286B, ZNF74, CLDN6, BTG2, MCCC1, SRSF6, ZNF440, MPDZ, SLC35D1, IFITM10, VGLL2, KLHDC1, PRP4K, QSER1, CTDSP2, GNG11, TUBA3C, H2BP1, CASP6, ARVCF, ORMDL3, DIO2-AS1,
EFL1P1, ASCL5, GAD1, PHF13, LSR, ZC3HC1, P4HTM, ZNF320, ZNF513, TUBA4B, THNSL2, EZR-AS1, NSMCE4A, HM13-AS1, TOR1B, GNG13, GADD45B, ISLR, GNAI3, TTBK1, RNF220, GDA, CEP55, CPEB1, TLCD4,
ZNF470, GJC2, PRDM10-DT, ANO5, EML1, MFSD6L, CHMP2A, ITGA11, FBXO5, HDGFL3, CENPB, WDR72, SSH3, PTGS1, ARHGEF2, SETD3, AK5, SRSF2, MYSM1, KIR3DX1, EEF1AKMT1, TNS3, NME1-NME2, SLC67A2, C2CD4B,
CAPN9, BFSP1, IDUA, TRAF3IP2-AS1, LINC00899, FKBP8, KRT32, AP3M2, TRAF3IP2, GYG2P1, MLST8, DCXR, ADGRL2, NBL1, CRABP2, PAPSS1, KTN1-AS1, RENBP, SEC11C, PROK2, LOC100131496, STMN2, THSD1, DBF4, ADRA1B,
ADNP, ADAMTS1, MIR155HG, CATSPERQ, CPVL, TRMT112, TRAM1, C22orf39, GADD45A, SPIN1, MAP1B, DGCR2, DIO3OS, PLPPR1, ZNF771, PRELID2, EPB41L3, ORC5, BMPR2, FANCG, KDM1A, CCDC127, HARS2, SLC7A5P2, ZFTRAF1,
SLC1A1, MANEAL, PLEKHG5, MAMSTR, PEX2, HPCA, RNF39, ORC2, ATG3, RBP4, RNF41, BTN1A1, ENTPD4, ADAM30, NRXN2, CTCFL, ISM2, MIA3, METAP1D, FRYL, EID2B, PTCD2, CABCOCO1, GCLM, TRIM51,
PLEKHG6, FBL, PHYHIP, SMOC2, STPG2, MAP3K12, MTARC1, SYVN1, FLJ37035, MRFAP1, LINC00910, UBQLN1, SCARB2, ATP9B, FAM225A, USP6, METRN, SPDYA, ROR1, WRNIP1, CD2AP, TTC12, SYBU, BLMH, ZNF625-ZNF20,
SLC25A27, ENO1-AS1, TTLL13, NGRN, KLF15, TBC1D15, FAS, DNAJC6, SNAPIN, ZNF492, LIX1L, KHNYN, FGFR1, OPCML, DMTN, BARX2, LHX3, HSPA1B, NEU1, HSPA1L, HSPA1A, LUC7L2, RTKN, HBEGF, DOC2A,
HCG27, ZMIZ1-AS1, SGPP2, CHAF1B, CUL3, TMEM74B, ABHD3, PDILT, YTHDF2, ZNF724, LOXL1-AS1, DEPDC1B, PCYOX1, PPP6C, KRTCAP3, TAMM41, KCTD9, FBN1, NEK4, KLK10, RPL5, BET1L, RUNX3, ELAVL2, SNAP91,
LOC100288974, COQ2, LOC642366, B4GALT5, EIF3H, GPRIN3, LRRC4B, DTNA, KIAA0753, DYDC2, SH2D5, CLDN14, PDE4C, YAP1, LOC729732, CDK5R2, SLC7A2, ZNF69, FBXO31, IL17RB, SOX7, TMEM63B, UPK3A, COQ5, PTGDS,
DNAJC28, HNRNPUL1, BORCS6, ERO1A, TTTY14, MARVELD3, METAP1, EXOC3-AS1, B3GNT5, PDIA4, SLF2, S100A13, SNAR-G2, RPAP2, GLMN, SOX21, LINC00941, FAM110C, NPPB, ELP6, WASF1, TYW2, PIWIL4, PIP5KL1, KCP,
ACIN1, GDI2, PCBP1-AS1, HSD17B2, TSPAN32, ARHGEF39, UBE2D1, ZBTB22, ZFAND5, METTL27, TAGLN3, AMN, CDH23, PPM1N, FBXL3, BATF3, FGFBP3, GSC2, GSTM4, GSTM2, MPC2, SCARA5, SLC22A8, DCAF6, RAB4B,
SLC25A47, SEC24B-AS1, NFKB2, SPI1, ATF6B, PMS2, TBC1D30, ALOX15, LOC100288181, ALKBH6, KAT6A, RPP14, LINC00937, RAB27A, ZYG11B, ZNF124, FRS2, STPG4, APPL1, ARL5C, RCHY1, VDAC1, SKIL, CATSPERZ, SEPTIN8,
SLC30A4, HMGN2P46, CD300LF, CHAMP1, SLC44A1, CALY, RAB39A, PAPOLG, ALKBH3, LOC100507564, KCNAB3, ARHGEF1, ZZZ3, TSNAX, EPHB3, KCNK17, LIN28A, MAPK3, GPR88, GSK3A, SPOPL, VENTX, THOC6, KLHL26, SEMA5B,
DMPK, FOXQ1, JTB, LOC283335, TAPT1, FAM181A-AS1, PTH2, FIGLA, ZFP90, CEP89, EDN2, RYK, PHAX, RIPOR1, EIF4E1B, LHFPL3, MIR548G, DENND6A, MAPKAPK5-AS1, MAPKAPK5, CIMAP1D, ZFYVE16, METTL16, C4orf36, SLC25A13,
MAGI1, LOC100287944, AGFG1, MICOS10-NBL1, ANKRD40, MED17, LBX1, TGFBR1, ACP5, PPP1R3C, TRAF5, ZBTB12, KLF7, GDAP1L1, COLGALT2, ROPN1, SP9, TIMMDC1, TERF2, ELF4, SH3BGR, LCA5L, XPO5, TBC1D2, EPHA3,
NKX2-8, EEPD1, FAM120AOS, CCNJ, TICAM1, TJP3, LINC00879, PLEKHM1, MAIP1, PHTF1, ACAP1, C1orf122, WFDC2, KPNA3, UBE2N, TACR2, PLCXD2, PEX10, TMEM65, TDRD12, USP53, ZNF823, CDC42EP5, CTDNEP1, VSTM2L,
TRIR, CCDC8, FBXL22, PROB1, SAP30, ARHGAP27, RIPPLY2, PHOSPHO1, NNMT, ADD3, UBE2QL1, P4HA2, PLIN3, PPP1R16A, LCN15, GTF3C6, SRRM3, MAP3K9, NRBP1, EPB41L4B, BOD1L1, ENTPD1-AS1, NFAT5, ARSB, CHADL,
HOXB6, FBXL17, NDUFAF4, NDRG4, PRSS36, FBXO34, NDUFAF3, NIPA2, PITPNB, DNAH17-AS1, TNS4, MRPL45, UBALD1, RUSC1, IFT80, IL1R2, UFSP1, ADM5, PTGES3L, PTGES3L-AARSD1, SCRT1, HOXB2, COL13A1, PPIF, SMTN,
PSMB2, FLJ40194, BCL2L2-PABPN1, OGFR, DPYSL5, TRH, LINC00467, ABCA3, RUSC1-AS1, EVA1A, NTRK2, LILRA1, LILRA2, NPY5R, HOXB4, TRPC4AP, HYMAI, SMCO2, DEPDC5, IL26, ZNF821, RAPGEF4, MYL5, CA9, DDT,
DDX46, HSPB1, PGRMC2, CS, ZFYVE9, CENPS-CORT, CORT, POLR3C, CNPPD1, ACAP3, GAS2L2, MROH8, ZNF329, WDSUB1, SMC4, IL17C, HNRNPU, C5orf24, NGF, FAN1, KISS1R, TAGLN, TFEB, FBXO27, NXPH3,
SOS1, LOC100268168, RAB34, SLC31A2, DNASE1L2, CLN6, GNRHR2, SOX14, ALDH3A2, BLOC1S3, ARHGDIA, TEKT4P2, ADA2, SLC12A3, ZC3H6, CFD, MRPL16, PLEKHM1P1, TSR1, REXO4, GNAS-AS1, ZNF318, LINC02870, RARRES2, BCAS1,
TJAP1, EFNA3, ZNF155, LTA4H, SYT10, BOD1, CBLC, LRP11, NOS3, GALNT14, VWF, KPNB1, CYB561A3, ARPC2, MPC1, B3GAT1, ZNHIT2, TMEM203, MAF, LOC100129175, SLC1A6, GPRC5B, GSC, KDM5A, AARS1,
IL20RA, NSUN5P2, ARMH4, LASP1, STARD3, FEZ1, MAPKAPK3, MOB1B, NRXN1, SNW1, DRC1, GUK1, PLPPR4, CTNND2, SH2D4A, DPH6-DT, RBFOX1, EFHD1, UBFD1, CLDN7, ARHGEF18, FRMD1, ZKSCAN5, NPHS2, FURIN,
TP53I3, TRAM2, KAZALD1, SRSF8, GOLPH3, SLC35G2, PLEKHA8, CSRP2, PKD2, RESP18, HMX3, H3C11, HSPB8, SIRT5, PLEKHJ1, ARHGEF15, NXT1, LGR5, ACTN1-DT, PAXIP1, TP53I13, MATR3, TLK2, NOTO, MIR3678,
R3HDM4, SLC43A1, ZDBF2, KNOP1, MIR138-2, SEMA4F, SYPL1, GRID2, VSIG10L, HMG20B, MIPEPP3, PCNP, SHISAL2B, SAC3D1, FGF7P6, FAM174A, TMEM229A, C3orf22, DCUN1D1, IFNAR2, HSF1, SLC1A5, PTGES2, ZNF813, KCTD11,
SNX18, HES7, NYAP1, EXOC8, LRCOL1, PLA2R1, NAA20, TYSND1, APBB3, MIOX, ARL3, LYRM9, LOC285074, CNTLN, FBXO41, DENND2B, MATCAP2, SLC9C1, PXDC1, ANKRD36BP2, ALKAL1, PRTFDC1, RSL24D1, ZNRF2, ZNF211,
CACNG7, MTSS1, SECTM1, STK31, ZNF491, IL17D, ZBTB7C, OLFM2, SLC38A7, LINC00900, GALNT8, GPR153, SGK2, GPHRA, ATXN7, UBE2Q2, SYS1-DBNDD2, CRIM1, MTFR2, E2F8, KLHL10, MIR9-3, MRPS10, ITGB1BP1, RIPK3,
RPL36, CA13, AKR1E2, LMOD1, TBCC, DIS3L, CDH3, TAF1C, SLC22A3, MFAP2, THRA, MRTFB, RAI1, ZMYND15, TPRXL, ADAT1, WHRN, DDR2, FOSB, CSGALNACT2, LIN7B, EPC2, LINC00693, CELF4, FCHO1,
KCNG4, OSBP, GADD45G, CCDC142, RPL38, VSTM2A, WDR88, ZNF248, UNC119, CLDND1, TTC27, GPRC5C, MRPL44, ELL2, CSAD, SDHAP3, SPATA6L, LINC00869, LOC730101, USP24, REEP6, SYF2, MMP23B, KLF16, ETV2,
TDRP, PCCB, NFKB1, LRRTM4, HP1BP3, NT5DC2, ABHD14A, SFRP1, ZNF148, LGALSL, DENND10P1, PLPP6, PLD2, MYBL1, CYP26B1, GRAMD1C, STX10, DPY19L3, ENTPD8, AHCY, LOXL1, FERMT2, SCN1A, CD276, SMARCD3,
ZNF624, DTX3, HRK, RPL27A, HEXIM2, MED1, ACADL, ZFP41, LOC100287015, CSNK1G3, ZNF284, ASIC1, BCAR4, BTNL9, SCN4B, PCGF5, TMEM191B, LOC344967, HNF4A, MSX1, PRKRA, DTX1, PJVK, TFAP2E, EPHB2,
POLR2J, LOC100130331, ERP44, LRRC37BP1, LINC00623, PTPRA, PSAT1, PRAP1, MAST2, TMEM11, ZNF169, KLHL3, GPATCH2L, DDIT4, XG, MIR152, LMAN1, DNLZ, RNF215, KLHDC9, CD300LD, DHRS2, COMMD3-BMI1, MCF2L2, PACSIN1,
CERNA1, ANKRD53, SHC4, CTHRC1, CLCF1, SMAD4, ZNF141, FER1L4, AP1S3, IMPACT, FEZ2, SLC37A1, MATN1, PIK3R2, YBX3P1, GLIPR1L2, BNIP2, QRFPR, KCNMB3, ZNF273, MIR548N, MESTIT1, PDE4DIP, SLC12A2, HAR1A,
GEMIN6, FLJ30679, ZNF730, PIGQ, PLAAT1, PER1, SETD7, DSE, SPMIP8, CORO2B, GSPT1, AHCYL2, PPT1, ATPSCKMT, P3H2, TEX22, LOC100652768, MTSS2, ZNF20, COMT, LRRC23, SS18L2, GALM, TPPP3, NUDT16L2P,
LOC339874, CFL2, EPS8, PPCS, NOVA1, FGF4, CALD1, LOC643355, SIL1, TCF12, APH1B, UBIAD1, TMEM92, FEV, HCG4, TBC1D17, DEK, RSPO1, CDK2, PMEL, AKR1D1, ABCG2, JUND, BMP3, FAM131C,
ISOC2, ELOVL5, LOC100272217, MAML3, CFLAR, ANKDD1B, PABPC1, CDC14B, RFK, SEC14L1, SYT15, SCHIP1, KCNE3, DUSP21, YBX1, VSIG10, ASPDH, TGM3, RHOV, VWC2, UBA6, PLEKHF2, EXOSC4, CRYBG1, MAGEF1,
FBXO44, ELFN1, PEA15, CREBRF, SRGAP3, CTDSPL2, TMEM156, RPS21, ISL1, PTMS, NCOR2, KCNMB2, ZNF3, SLC6A17, PHIP, SLAIN1, THAP3, XPA, MAVS, DACH1, ABRAXAS1, RASD1, BLVRA, LOC100130691, CAMK2N2,
WDPCP, UTP3, PNMA1, IMP3, ZNF446, SPRYD7, MIR9-1HG, JPH4, ZSCAN5B, TRIM29, RAB24, PCK2, CDK19, FKBP5, SPRN, RIMS1, ABHD17C, TMPRSS6, SELENOM, LOC283194, OTOF, SCN3B, MCM6, CLEC4GP1, DGKG,
TMEM52, ZNF26, MYOD1, RIMBP3C, CRYBA2, DSG2, ORAI3, DHX30, OLFML2A, DELE1, ALPK3, KIF2A, UBAP1, SLC4A8, PRELID3A, H1-4, TMED1, CIMIP2B, FBLN2, MIR1281, FCHO2, NEUROG3, TCP10L2, CHCHD6, TTC28,
TNFRSF12A, WNT10A, FCRL5, RYR2, UBE2S, NOXO1, PNMA2, QRICH2, IKBIP, DUSP15, LOXHD1, SLC25A38, PADI3, BMI1, MARCHF9, VWA5B1, TFPI, PRR5, GGTLC1, PIK3R1, DNAAF1, SLC4A10, LIN7A, GRAP, ARF5,
VGF, RGCC, SPTBN4, SNX14, ECSIT, ZFAND6, PGLYRP2, SBSPON, PRLHR, DLX4, ONECUT2, SIGLEC11, CXCL12, LOC146513, RASSF4, SCARB1, DFFB, ATP8B5P, MIR663A, PIK3CD-AS1, CAMSAP3, ZFAND2A, GOLGA5, RASEF, GPR85,
ZNF416, FCRLB, TSPAN15, MDS2, TMEM121B, CCDC71L, TOMM40L, MOGS, NAA25, DLGAP2, LINC00424, TXNDC15, TTC9B, CHRM2, SLCO6A1, NPEPPS, TMEM102, KCNK5, UBE2L6, FAM217B, SYNM, MSL3B, LTB, F2RL1, CCDC74A,
PLB1, PMF1-BGLAP, LRAT, OPN3, PTH1R, DIS3L2, OXCT1, CATSPER2P1, SACS, TPGS1, DRC11, CEBPA, RAI14, PRRC2C, DUOX2, SUSD2, HMGN1, NSFL1C, PDZD4, TLCD3B, EXTL1, TUG1, HDLBP, SLC5A2, MYO3A,
APAF1, MICU1, PATL1, CELF5, RPN1, AGO3, SEC31B, ARHGAP27P1, SPATA2L, HEBP2, PLK1, ECT2L, CPM, FAM78B, PPP1R3D, NDUFA6-DT, ZSCAN2, LMX1B, STXBP4, CNOT2, SYNGR2, UXS1, SCGB2A1, ROCK1, CITED1,
LOC145837, WWOX, HDIP1, CFDP1, ZNF565, LSM11, C9orf40, WEE1, TRAPPC14, LMNA, ENG, KRT19, ADIRF, LINC00311, ENAH, RPS7, ID4, AKAP11, YWHAE, NANOS1, CEP57L1, KRT10-AS1, KRT10, RIMS3, GLIS3-AS1,
BPI, CEP104, NME2, MAD2L1BP, FCSK, HDAC3, NEB, GKAP1, ZNF44, PDZD7, LHX5, IFNL4, ZBTB45, ZNF816, ZNF790, CASP7, GDNF-AS1, KCNS3, FGF17, PC, PAPPA, KCNA6, SFTA3, ARHGAP5, SMKR1,
TMPRSS3, DHX8, RNF6, ETNK2, PCID2, VKORC1L1, SSNA1, PKHD1, DOP1A, ARPC1A, CLMP, CALM1, TRHDE, CDKN2AIP, SP3, RSPH10B, SPATA2, UBAP1L, DDAH2, GMCL2, SST, GLCCI1, RAB36, CADM2, TRAPPC2,
SEPHS2, EIF2AK4, TM9SF3, INAVA, ABHD1, SLC38A9, NAT16, CDA, ARNT, REPS1, FAM241B, LRATD1, S1PR5, PHC1, MYADM, ZNF510, HOTAIRM1, MAPK11, A2M-AS1, DNM1, CLIP3, ITGB1, OXTR, USP31, CCDC81,
ARHGEF17, CSPP1, GPR3, FIBP, PLCH2, FOXI1, GALNT11, CHRNA2, LIFR, MPPED2, SLC2A4RG, ACVR1B, TNFSF13, PLXNB2, SFXN5, PROM1, FBXL16, TCEAL3, CNNM2, TOB2, PTPRD, TCHH, CLN5, LOC100128239, ESPN,
CLDN17, GRAMD1B, EML3, MRGPRF, NRGN, VWA7, FAM3D, PRKY, DHRS3, ATP1B3, HSPB6, FGF6, PSMC5, C1QL2, ZNF765, ZNF385D, PRDX6, GABBR1, IZUMO4, MSH4, FBXO39, CAMSAP1, KHDRBS3, DUOXA1, ZNF714,
ACTR3C, MEPCE, TSSK3, STOML3, PHOX2A, C8orf48, P4HA1, HHAT, TYK2, HAR1B, SERPINE2, CYP2W1, LANCL1, ITPA, ARC, ADCY2, DNMT3L, RRM1, MAP4K5, TMEM176A, LOC400927, SLC30A2, PCIF1, SETD4, CHCHD10,
SMC3, LCP2, GABPB1-AS1, GABPB1-IT1, GABPB1, VANGL2, LOC349160, PNO1, HLA-C, HCG11, VASH1, PAX1, C9orf163, RAD54L, ZDHHC11, MPL, PPP1CB, CPLX2, LOC440434, NFKBID, SH3GL3, DNM1P35, MAPK1, PPP4R1, AMOTL2,
WNT2, LIMK2, DDHD1, GPR75, CDCA7L, ANXA2, MAP7D1, EFNA4, GFI1B, GPC2, HBM, YWHAH-AS1, YWHAH, NIBAN2, ZIC5, KCNG3, LOC101059948, ZNF560, SCO2, ADIPOR2, RHEB, R3HDML, B4GALT7, LOC200772, WDR83,
ZNF703, PYCR2, UBE2V1, ATXN1, ZNF569, PHLDB2, C19orf33, BAG4, CCNO, PCDHB1, TEAD3, NPC2, FAM27E3, TPRG1, KLF14, TLE6, LYPD6, GRHL1, ZNF7, XPR1, NEURL2, FOXD1, IMPDH1, FAM131A, MZT2B,
NKX6-2, MROH7, SNAP29, SYTL3, KDM2B, IFT52, LOC100130987, RGS9BP, RNU5E-1, DRG2, ELAVL1, HOXA13, GATAD2B, CHD8, SNAP47, CACFD1, ANKRD13A, RAMP2, ARHGAP1, PRSS8, MELTF-AS1, CIBAR1, ARHGAP24, ASAP1, ARF1,
VENTXP7, LOC646862, TXNL4B, TOMM7, OTUD1, OFCC1, RFC3, RNF150, LOC100288748, MBOAT1, MAT2A, AKAP1, MVK, NEUROD2, H1-10, SPMAP2L, TOLLIP-DT, NCKAP5, CDC42EP3, KDM6B, UTP4, RBMS1, MEGF9, C21orf91, GLYR1,
SLC26A5, H2BC12, FLJ44511, LINC00160, SOCS6, TPRN, C1orf115, FFAR4, ZNF623, HTR1E, PKDREJ, HAPLN1, ENPP1, KCNH4, SSC5D, SUCLG2, LOC100506713, MAFG-AS1, LOC554223, GRAPL, WDFY4, WDR93, SLC15A1, MST1P2, WDR45B,
TP53AIP1, RGMB, SDC1, FAM89B, LOC729911, LOC645166, BICRAL, FAT4, C1QL3, PHLDA3, GTF2IRD2B, PLAGL1, TCIRG1, EIF1B, SLC16A3, FGF3, ELK2AP, JMJD1C-AS1, PGLYRP4, LOC440028, MAPK8IP1, SBF2-AS1, FAIM2, LOC728637, MST1,
OTOP1, PMF1, HEPH, SPTLC2, ZNF300, MYT1L, MAP4K1, RGS22, CYP2A6, ERF, NUTM2F, OTUD4, ATP4A, LGALS8-AS1, SLC9A4, PRKG1, CEACAM16, CSNK1D, SLFN12L, JAKMIP2-AS1, SMIM13, ERAP1, TTN-AS1, APOL3, PHLDA1,
HRH3, LOC100129917, NPRL3, ZNF296, CASC2, C2CD2L, PNMA3, LOC100506082, RIPPLY3, NMU, TTN, AFF4, KIRREL1, NOCT, ZNF423, TAL1, RCBTB2, LOC730102, ZNF33B, KIF24, RERE, MAP6, HHATL, TRHDE-AS1, VSTM5,
C1RL-AS1, PRKAB1, RNF135, TBK1, JAK3, INTS11, POLR3B, ACTL10, SENP8, PPDPF, SLC48A1, ABCG4, BARHL1, IFT172, KLK6, TGM7, EPX, EEF1AKMT3, LGR4, PPP1R14A, PGAP6, IRAG1, CLDN20, FAIM, TDG,
RTL1, ZNF385A, NR1D2, MAF1, TPM3, ZRANB2-AS1, LEFTY2, MATK, LPAR5, FLJ16779, SIMC1, INTS15, STON1, WT1, ZNF415, BTN2A2, OGG1, SOX11, H3C6, ID2, ANKRD20A5P, GJD2, MAGI3, LOC440040, TMEM68,
LONP2, TGS1, HS3ST2, IGFBP3, AKNAD1, TFB1M, LRRC25, RRAGC, RASGRP2, SAMD9, NECAB3, OPRK1, AKIP1, TCEA1, ZNF625, RLN3, UBR2, PGAP4, ZNF846, PCOLCE2, KIF12, LAMB1, CELSR2, ING2, TAF10,
SH3PXD2A, MYH14, PPP2CB, RAB6D, DAXX, NRP2, PDLIM4, OVOS2P, ZNF682, BEND4, PKDCC, PILRA, CECR3, KIAA1656, PIERCE1, CDK5RAP1, FSTL4, EML2, STRIP2, BRF2, EYA2, SLC9A7P1, NCAM1, LETM2, SDC4,
SLC1A4, RBPJ, MSRB3, OAZ3, PARP10, UGT3A2, FRMD6-AS2, TRIM74, CMTM6, SUPV3L1, ABCG8, NHSL1-AS1, FRAT2, PROC, PPIL4, SCARF1, CNRIP1, PALB2, ZMYM4, DCTN5, ECPAS, C1RL, LINC00886, TAP2, TP53INP2,
TNPO3, PAX4, PYY, TBC1D3H, FABP6, GPR158, KMT2C, LRMDA, SLC7A6OS, PSMA1, KANK3, SYT9, GRAMD2A, ZER1, SCAND1, PAFAH1B1, RNASEH1, PRORP, FMN1, HSPA12B, HAS2, HAS2-AS1, ZHX3, PSMB10, CMSS1
